CAMKK2
Homo sapiens, Harmonizome dataset Pathway Commons Protein-Protein Interactions

calcium/calmodulin-dependent protein kinase kinase 2, beta. The product of this gene belongs to the Serine/Threonine protein kinase family, and to the Ca(2+)/calmodulin-dependent protein kinase subfamily. The major isoform of this gene plays a role in the calcium/calmodulin-dependent (CaM) kinase cascade by phosphorylating the downstream kinases CaMK1 and CaMK4. Protein products of this gene also phosphorylate AMP-activated protein kinase (AMPK). This gene has its strongest expression in the brain and influences signalling cascades involved with learning and memory, neuronal differentiation and migration, neurite outgrowth, and synapse formation. Alternative splicing results in multiple transcript variants encoding distinct isoforms. The identified isoforms differ in their ability to undergo autophosphorylation and to phosphorylate downstream kinases. [provided by RefSeq, Jul 2012] (NCBI Entrez Gene Database, 10645)

Link: http://www.ncbi.nlm.nih.gov/gene/10645
Set type: interacting protein
Association: protein-protein associations from low-throughput or high-throughput protein-protein interaction data
Measurement: association by data aggregation

Genes (623):
SF3B4, KRT77, PPIA, APOB, ACTN4, HTATSF1, TEC, PIM1, GOLGB1, IQGAP2, ALYREF, ANP32A, EIF3F, LMNA, CDK7, KRT8, EEF1D, HSPH1, NUCLEOLIN, GSK3A, MET, RPL8, DHX15, XRN2, KRT7,
LARS1, DCD, S100A8, HSPA5, KPNB1, HNRNPUL2, HSPA4, DYNC1LI1, FBXO22, GRAMD1A, RPS5, MARK1, SURF4, SF3A1, EIF3B, DSP, SNRPA1, FUS, RBBP7, KRT4, RPS23, PRKCD, ARFGEF2, MTOR, DDX5,
CALCOCO2, PSMC3, BRD4, PRKCQ, TANK, ALDH3A2, ATR, CCNH, ALB, OBSL1, RPL37A, IGF2BP3, HDAC1, CCT4, ATG4B, CAMK2G, HACD3, PRKCG, ENO1, RPS6KA3, GTF2I, CALR, GANAB, RPL4, PLEC,
AP2B1, TUBB4B, LYZ, CDK12, TNIK, COPB2, PSMC5, SEC16A, HSPD1, LAMB2, EPHA7, CSNK1D, DYNC1I2, GYS1, ATF2, INSR, DARS1, GSN, RPS19, MYBBP1A, TAOK1, DCTPP1, SACK1H, TAOK3, MAP1B,
MAP3K4, ADK, ZNF326, YWHAZ, KRT5, RPL13A, FYN, PUF60, RIPK2, STK4, JUP, CAPRIN1, NTRK1, YES1, RPS18, GNL3, PKN1, KRT73, HSP90B1, HEBP1, CHMP2A, CSE1L, DDB1, EEF2, MNAT1,
ACTB, LARP1, CCT2, RPL18A, CAMK4, SMC2, CSK, MAP3K3, SMC1A, DDR1, CSNK1G1, PDHB, KRT14, ADAM28, ATP5F1A, CSNK2B, EIF3D, CLTC, TYK2, XPOT, IGF1R, PAK4, RARS1, SF3B3, RPS15A,
SQSTM1, TUBA4A, DHX9, PSMB1, KRT1, NEK9, SNRNP40, EPHB3, FLNA, RPL10A, DYNLL1, HNRNPM, RPL24, TMED2, SMC3, PRKCA, CDK1, STK10, IGF2BP1, KARS1, COL8A1, MAPK1, HSP90AA1, POLR1A, RPS6KA1,
RPS12, KRT9, QARS, RPL14, PRKAB1, ANAPC7, KLB, LIMK2, BMP2K, LIMA1, HMGB1, HNRNPU, ARAF, DSC1, MAP4K2, PLK1, EIF3E, PRDX1, RPL18, RPL23A, PABPC4, PRKAA2, CKAP4, KRT6A, IARS1,
XRCC6, DYRK1A, SRP9, CCT6A, RPS6KA6, HNRNPA1, ILF3, AP2M1, CCT7, BCAP31, SF3B2, SMC4, RPL31, HCK, ACACA, RPL7A, HSPB1, PTK2B, PRKCSH, JAK2, HNRNPDL, BTK, SRP14, TESK2, CSNK1G2,
PRPF4, ELAVL1, RPS29, PSMA6, HRNR, YWHAQ, CSNK1E, HNRNPF, MAPK3, DCK, ABL2, TUBA1C, ILF2, RPLP1, TUBB3, PKMYT1, CAMK2A, EIF3C, RAN, RPL17, ATAD3B, C2CD5, KRT13, RPL19, EXOSC10,
MAPK9, PFKP, S100A9, MSH6, ACVR2B, SRPK1, SIK2, GAPVD1, RPS13, PSMB4, PRPF6, NSUN2, KRT2, PSMA7, MAPK8, CAD, HNRNPC, DAPK1, UBC, INPPL1, HNRNPD, ACOX1, CHLSN, MAP3K11, HNRNPK,
TMX1, GRWD1, ALPK3, HSP90AB1, CAVIN1, RPS21, KRT78, AIMP1, PHB1, RPS10, KTN1, UPF1, EEF1G, FES, KRT15, TNK1, EPRS1, STRAP, LYN, MLLT1, DLST, MYL6, NPM1, PRKAB2, NLK,
SGK1, BMPR1A, PIK3C2A, TMEM94, GEMIN5, RPS2, MAPK15, EPHB1, IKBKE, TGFBR1, HNRNPUL1, EPHA5, HSPA1B, LGALS3BP, FER, TMED9, ECPAS, ESYT2, LSM14A, RBMX, CDK2, TGM3, CSNK1A1, PLK4, AP2A1,
PIGK, SERPINB12, STK16, DLAT, CAMK1, NAT10, RPL23, EGFR, ATP2A2, ACOT8, UTRN, CSNK2A1, SERBP1, KRT10, RPL11, LIMK1, PRKCB, AIMP2, MELK, AGRN, EIF3G, ROCK2, DST, RPS3, MATR3,
PKN2, BRAF, MARK4, SACK1A, ULK3, PTPN18, CDK3, PSMC4, SYNCRIP, ARG1, SLC25A11, RPN2, EIF3L, ACVR1B, IRAK1, FLNC, PSMD12, MARS1, RPS9, EIF2AK4, COQ8A, RPS3A, CAMK1D, RPL27, PABPC1,
RPL22, HNRNPH1, NEK11, MRE11, SPEG, SPTBN1, SUB1, DDX21, ACOX3, YWHAE, SFPQ, MARK3, RPL6, EEA1, HNRNPA3, TNFRSF14, BLK, RPLP0, MAP2K2, TPR, TNK2, RPS4X, WEE1, IPO7, YWHAG,
KRT80, EIF3J, EIF3I, PRKAG1, ATP5F1C, RPN1, SPR, CCT3, GOLGA2, FANCI, PSMC2, ALDOA, SRC, MVP, EZR, PKM, RPS11, RPL15, CDK9, ATM, ACVR1, DDOST, NEDD4, HSD17B4, CAMK2B,
ADCK1, RPL13, ABL1, EPPK1, UBA52, FRYL, AHNAK, RRBP1, PRKD2, PSMD11, GAPDH, ASAH1, EIF3H, SYK, FLNB, YBEY, SPTAN1, TUBB, SRRM2, SHC1, MAP4K5, RANBP2, PRPF8, RPS25, XPO1,
SMARCA4, TBKBP1, EPHB2, RANGAP1, STK33, PSMD3, RPL30, EPHB4, G3BP1, ACTL6A, SNRPD2, PIP4K2C, HNRNPA2B1, RPSA, ABCD3, PTK2, RPS6KA4, PSMD4, RPS16, VCP, NCK2, NUMA1, PRPF19, RPS24, RPL5,
FAM120A, DDX20, ATP5F1B, FGFR1, SGPL1, RPL12, CDC5L, FLG2, PRKACA, RAD50, SNRPD3, SF3B1, AAK1, PSMD2, CSNK1A1L, RPS8, EIF4G1, ANAPC5, CAT, PTBP1, RPS6KA2, PRKAG2, TTN, MDN1, RPS7,
SLK, KRT6B, AFF4, HNRNPL, ANXA1, PKN3, HIPK1, GAK, GEMIN4, ITGB4, AZI2, PSMD13, RPL3, CAMK2D, RPS26, CLK1, THOC2, FGR, CALM1, STAU1, EFTUD2, NAP1L1, RPL35A, STK3, PSMA2,
HSPA9, CSNK1G3, NOP2, PSMD1, TRIM28, EIF3A, KRT17, FASN, APP, SNRNP200, HDAC6, SSB, DOK1, H4C6, SIK3, KIT, RPS28, BRD3, RACK1, MLEC, DNAJC13, RPS6, RUVBL2, NQO2, MTREX,
NONO, AURKA, HNRNPAB, TNPO1, COPA, DOK2, COPE, KRT19, PSMA4, PRKAA1, PPL, GCN1, RPL27A, EIF2AK1, NIP7, PHKG2, MAPK6, PDPK1, KRT16, MYH9, IDS, HSPA8, PRMT1, DNAJC10, H1-1,
TFG, RPS20, TUBA1B, SNRPB2, GFPT1, LARP4B, RPL10, TBK1, TMED10, CEP63, JAK1, PDHA1, COPB1, NUAK1, MAP3K2, EWSR1, POLR1C, CDK5, MARK2, IQGAP1, KRT18, CCNT1, RPS14, SNRPE, PDIA4,
PSMC6, TP53BP1, RPS27, RPL7, CSNK2A2, DYNC1LI2, HNRNPR, FLII, ANXA2, AHRR, PDE4A, DSG1, RUVBL1, PSMC1, DYNC1H1, YBX1, AURKB, PRKDC, EPHA2, GPRC5A, TCP1, GSK3B, MAPK14
